Disease: limited scleroderma
Species: Drosophila melanogaster
Database: Alliance of Genome Resources disease annotations
Description: The least progressive form of SYSTEMIC SCLERODERMA with skin thickening restricted to the face, neck and areas distal to the elbows and/or knees, sparing the trunk. The CREST SYNDROME is a form of limited scleroderma.
Identifier: DOID:1577
Synonyms: limited cutaneous systemic sclerosis; limited systemic scleroderma; limited systemic sclerodermas; limited systemic sclerosis
Parent terms: is a systemic scleroderma
Evidence codes: IEA electronic annotation

Associated genes (3):
- hop (hopscotch): marker via orthology, IEA based on JAK2 (Hsa)
- Pvr (PDGF- and VEGF-receptor related): marker via orthology, IEA based on KDR (Hsa)
- Top2 (Topoisomerase 2): implicated via orthology, IEA based on TOP2A (Hsa)
